Organism: Homo sapiens
Source: Rat Genome Database disease ontology annotations
Evidence codes: IAGP association of genotype and phenotype

Genes annotated directly (1):
- TMEM165 (transmembrane protein 165): IAGP from ClinVar; IAGP from OMIM; IAGP from ClinVar PMID:25741868; 1 more

Disease: congenital disorder of glycosylation type IIk
A congenital disorder of glycosylation type II that has material basis in an autosomal recessive mutation of the TMEM165 gene on chromosome 4q12.
Identifier: DOID:0070263
Synonyms: carbohydrate deficient glycoprotein syndrome type IIk; CDG2k; CDG IIk; CDGIIk; CDG syndrome type IIk; congenital disorder of glycosylation type 2K
Parent terms: is a congenital disorder of glycosylation type II; is a autosomal recessive disease
